Gene set: positive regulation of cysteine-type endopeptidase activity (GO:2001056)
Species: Drosophila melanogaster
Database: FlyEnrichr library GO Biological Process 2018
Set type: genes annotated to a Gene Ontology biological process

Genes (9):
- Coa8 (Cytochrome c oxidase assembly factor 8)
- Cyt-c-d (Cytochrome c distal)
- Cyt-c-p (Cytochrome c proximal)
- eIF3m (eukaryotic translation initiation factor 3 subunit m)
- hid (head involution defective)
- hpo (hippo)
- HtrA2 (HTRA2-related serine protease)
- IKKepsilon (I-kappaB kinase epsilon)
- rpr (reaper)
